Organism: Schizosaccharomyces pombe
Source: Gene Ontology annotations
Aspect: biological process
Evidence codes: IBA biological aspect of ancestor; IEA electronic annotation

Genes annotated directly (5):
- fol3 (folylpolyglutamate synthase): involved in, IEA; IBA
- met7 (folylpolyglutamate synthase Met7): involved in, IEA
- fol1 (dihydropteroate synthase): involved in, IEA
- fol2 (GTP cyclohydrolase): involved in, IEA
- fau1 (5-formyltetrahydrofolate cyclo-ligase): involved in, IBA

Further genes annotated to more specific terms (10):
abz1, ade9, met11, dfr1, met9, shm2, mtd1, shm1, thf1, abz2

GO term: folic acid-containing compound biosynthetic process
The chemical reactions and pathways resulting in the formation of folic acid and its derivatives.
Identifier: GO:0009396
Synonyms: folate and derivative biosynthesis; folate and derivative biosynthetic process; folate-containing compound biosynthesis; folate-containing compound biosynthetic process; folic acid and derivative biosynthesis; folic acid and derivative biosynthetic process
Parent terms: is a folic acid-containing compound metabolic process; is a modified amino acid biosynthetic process; is a pteridine-containing compound biosynthetic process
Child terms with annotated genes: dihydrofolate biosynthetic process (1); tetrahydrofolate biosynthetic process (13); folic acid biosynthetic process (7); tetrahydrofolylpolyglutamate biosynthetic process (2)
